internal protein amino acid acetylation
Homo sapiens, Harmonizome dataset GO Biological Process Annotations 2023

The addition of an acetyl group to a non-terminal amino acid in a protein. (Gene Ontology, GO_0006475)

Link: http://amigo.geneontology.org/amigo/term/GO_0006475
Set type: biological process
Association: gene-biological process associations from curated gene annotations
Measurement: association by literature curation

Genes (9):
BAG6, EP300, HAT1, KAT2A, KAT2B, KAT5, KAT7, MAPT, NAA10
